Ctf18 RFC-like complex
Schizosaccharomyces pombe, Gene Ontology annotations

A heptameric complex related to replication factor C, which loads the DNA polymerase processivity factor proliferating cell nuclear antigen (PCNA) onto DNA and plays a vital role in chromosome cohesion. In Saccharomyces the subunits are known as Ctf18p, Rfc2p, Rfc3p, Rfc4p, Rfc5p, Dcc1p, and Ctf8p.

Identifier: GO:0031390
Synonyms: Ctf18-RFC; Ctf18-RLC; RFC (Ctf18)
Parent terms: is a nuclear protein-containing complex; part of chromosome
Aspect: cellular component
Evidence codes: IBA biological aspect of ancestor; IEA electronic annotation; IPI physical interaction; ISO sequence orthology; NAS non-traceable author statement

Genes annotated directly (7):
- ctf18 (Ctf18 RFC-like complex subunit Ctf18): part of, IPI with rfc4 PMID:18045993; IPI with rfc5 PMID:18045993; NAS PMID:20505337
- ctf8 (DNA replication factor C complex subunit Ctf8): part of, NAS PMID:20505337; IEA; ISO
- dcc1 (Ctf18 RFC-like complex subunit Dcc1): part of, NAS PMID:20505337; IEA; IBA
- rfc2 (DNA replication factor C complex subunit Rfc2): part of, NAS PMID:20505337; ISO
- rfc3 (DNA replication factor C complex subunit Rfc3): part of, NAS PMID:20505337; IBA
- rfc4 (DNA replication factor C complex subunit Rfc4): part of, NAS PMID:20505337; IBA
- rfc5 (DNA replication factor C complex subunit Rfc5): part of, NAS PMID:20505337; IBA
